Factor: ZMYND8 (zinc finger MYND-type containing 8) (part 1 of 2)
Species: Homo sapiens
Database: GTRD 20.06
Method: at least one ChIP-seq meta-cluster of the factor in the promoter, -1000 to +100 bp from the transcription start site

Bound genes (4550):
GSK3B, TMEM216, INTS6-AS1, H4C11, MTHFD2L, QSOX2, FAM32A, LMAN2, LOC124905013, AC095057.2, DDX47, C14orf93, ENSG00000232848, MIR4727, GFM2, POFUT3, CHRM3, TMEM39B, CCN1, TRAF3IP2-AS1, ZNF426-DT, LINC00869, EIF2A, ZNF594-DT, PEX39,
DIP2C, G3BP1, BAX, DOCK6, LINC00639, AC034102.3, SLC25A23, VCL, TNPO1, BMS1, ENSG00000158747, GTF3C3, ZFP36L2, TBP, EIF3E, KLHDC1, PITPNM1, ZNF473, SOCS3-DT, ARHGAP29-AS1, ENSG00000240875, LIFR, H2AC12, XKR9, INVS,
ADAP1, PDGFC, GNL3L, CREBZF, AC025766.1, LRRC8E, SLC25A37, CTSB, HBS1L, NCAPG2, RPSAP52, HOXC6, KATNAL1, CDK5RAP2, MAGOH, FAM133B, FBXO24, AC019131.1, DPP9, AURKAIP1, PYGL, CASP8AP2, NFRKB, EFNA5, ENSG00000260170,
MIX23, ENSG00000272888, ENSG00000214347, S100A2, RN7SKP11, SCRIB, DMC1, LINC01990, MRPL15, CDC42, AC074031.1, ENSG00000197536, ZNF207, CHD1L, PATL1-DT, ZEB1, KCNIP2-AS1, ENSG00000236352, AL645939.4, Telomerase-vert, DNTTIP1, SNORA7A, UBAP2L, SNRPC, CBX5,
CAMLG, GGPS1, SSNA1, UTP11, OAZ3, LOC105372705, PDE4DIPP6, RO60, ELL, ENSG00000279322, PDHX, SRRM1, TMEM123-DT, IGF2BP3, APPL1, LEF1, ZNF34, NCDN, ANKRD13C-DT, SRSF2, LOC283299, LPIN1, ENSG00000258623, UBASH3B, ENO2,
ENSG00000226604, RHEB, ENSG00000240216, SLC33A1, FLT3LG, SMARCAD1, MIR4519, METTL2A, DCAF11, OMA1, SEC14L1, CALM3, STT3A, ERCC1, TARS2, CDNF, CST1, CAPG, ATMIN, PARP3, ENTPD1-AS1, SAP30, EMC9, IPPK, STK11IP,
SSR1, SMG5, SPTBN1, PEX11B, RNPEP, GIN1, APLF, SEC22B, RARA, TMBIM4, HDAC7, CDK12, TRIM47, SYNJ2BP-COX16, LINC01426, ATP5MK, MYL5, ENSG00000255439, MIR1915, SLF1, STPG1, TAF7, ENSG00000272192, SPAG7, ENSG00000231304,
AL353651.1, COX15, ZSCAN31, MIR27A, GTF2IRD1P1, DUSP6, FBXW2, RASGRF2, SMAD7, NR1D1, SNHG25, TIMM44, ANXA2R-AS1, ERP29, FBXO45, NOL10, SEC11A, ATP2B4, SLC17A5, TP53RK, ABHD14A-ACY1, EEF1A1, TOP3B, EME2, LINC02068,
BCL6B, ENSG00000257531, ENSG00000263020, LOC284788, HLA-DMA, OXSM, NFE2L1, PRCD, KIF3B, SEMA6D, ENSG00000280129, CCDC159, NCOR2, FRA10AC1, STX1A, C10orf88, ARRDC3, CMTR1, SAE1, ZBED8, CAGE1, LOC124902923, GDF9, BANF1, FBXL5,
MUTYH, NUP85, ITGB1BP1, NACA, AC004817.3, RBKS, EDEM1, TBC1D5, RUBCN, RMI1, TUBB2A, GZF1, EEF1B2, SMARCD1, SSU72, ZBED6, HBP1, ZC3H12A, DECR1, ENSG00000256514, LZTR1, GAS2L1, TRIOBP, ROCK1P1, ZNF689,
ENSG00000273046, BAZ1B, ENSG00000227036, LRRC37A3, CCDC107, WEE2-AS1, ISG20, ETS1, SRP54, ABHD2, CAP1P2, ZNF721, CWC15, PHF20L1, STX16, DOCK7-DT, DCAF8, AL160408.4, ZMPSTE24, MT2A, ENSG00000246560, ENSG00000255104, BDH1, AOPEP, PDE4D,
NRAV, ZFHX2, MARCHF10, L3HYPDH, LEMD2, KIF2C, MIR1302-3, CBX3, ENSG00000255400, TENT4A, UCHL3, AQP5-AS1, TMEM230, TAF1, DNM2, PHC3, BLTP1, HYLS1, DDB2, AC145285.3, TBC1D13, PCBP1-AS1, DYNC1H1, DNAJC6, ENSG00000244573,
TBCCD1, AC144450.1, ENSG00000280187, PLEKHH1, SPRY2, RPA1, CENPU, ENSG00000260156, ENSG00000283208, INPP4B, RFT1, YES1, LRR1, ZNF468, KAZALD1-DT, ATP2C1, SPRED2, CPA4, ARHGEF10, IL17RC, DHX16, EXTL3, H4C2, SLC38A4-AS1, CDCA5,
PGM5P3-AS1, TTF1, NFS1, SMAD1, QSER1, MKKS, MIR583, RNU5A-1, STRN4, MAP7D3, AC019254.1, MRPL9, AKAP8L, PRR12, ENSG00000268870, SLC25A28, ATP5ME, MKRN2, LINC02985, USPL1, ERGIC1, ATG14, ENSG00000263682, KICS2, ENSG00000274259,
FGF14, MCMBP, SKP1, SEMA4B, PTP4A1, AC002384.1, ENSG00000273129, AC074286.1, ACAA2, AP4B1, EIF4G1, PRR14, CBX2, MIRLET7IHG, AL121820.2, RLF, ZNRF3-AS1, RNU6-295P, ZNF169, DHRS13, BNIP1, POLR2M, ABCA4, PSMA1, ENPP3,
TBL1X, NOSIP, COCH, HOOK2, ROCK2, MTF2, ENSG00000257252, AC019349.1, SLC2A1, GTF2B, PPP3R1, CCRL2, N4BP2, ENSG00000234193, PRDM8, UQCC4, ENSG00000237753, ZNF451, KIFBP, ENSG00000214900, SNX5, SKIL, NAV3, ENSG00000276116, ENSG00000272273,
DYRK1A, SPESP1, CYTH4, ENSG00000245322, TRIM23, FAM222B, PCDH1, ENSG00000267340, DRAM2, SLC6A6, PACRG, WDR25, MDM4, PLEKHG4, HSPA1B, PRKAG2, SPIN3, MRPL42, ESF1, ENSG00000256028, SLC7A5, RRP9, ZNF232-AS1, COL12A1, WDFY2,
ENSG00000235785, ZNF28, CNPY3, CAPN8, THAP12, USF1, KRR1, CLASP1, PCYOX1L, ADD3, PIGT, LPCAT4, DDX60L, RPS25, ZSCAN26, ENSG00000261071, SUPV3L1, GTPBP3, SIGIRR, AC087521.3, MADD, DCPH1, LINC01812, TRIB3, ZNHIT6,
CLN8, GBA1, RPL18, METTL4, SDC4, SEPTIN7, LINC01227, SMCR8, BFSP1, PSMB1, TRIM36, LINC02851, SEPHS1, ZNF2, BCAS2, ENSG00000257649, TMEM200B, PER1, SDHAF2, RNU6-564P, AMDHD2, TMEM101, TOMM6, NCKAP1, FKBP1A,
LAMA2, THAP6, NNMT, LINC01843, COMMD6, EDN1, FOXP1, FLNA, BTBD1, B3GALT9, CLDN16, MGME1, CRYZL2P, ENSG00000259953, SAP30BP-AS1, PLA2G4E-AS1, TYW2, ZMYM3, ZFP36, SLC67A1, DDX19A-DT, SFT2D3, PMP22, RHBDF1, DNMBP-AS1,
CENPL, ZNF791, UBC, SRPX2, AC003101.2, EVI2B, H2AC11, ARHGAP12, TATDN3, LINC01513, ENSG00000258404, FIRRM, CDK11A, KANK2, NDFIP1, MIR4669, RPS26, HNRNPR, RAB22A, ENSG00000184220, LOC107984948, CTNNBIP1, BCAR3, MFAP1, NANOS1,
AC068418.1, PAXBP1, ENSG00000271784, ELAC2, RMND5B, PPP1R18, SQSTM1, CCDC59, AADAT, EMP3, RN7SL418P, TPRG1, SOCS2, LEPROT, KRT8, ENSG00000250770, NUDC, MTRES1, PITPNM3, AC017048.3, AC126696.1, ENSG00000272146, TCP11, USP45, MND1,
AC016831.1, CCT6A, ENSG00000282870, RHOF, EHBP1, ENSG00000271040, KRT10, C6orf62, MYL11, MACF1, DIP2B, AC104187.1, ENSG00000258503, ENSG00000198948, RAB30-DT, CATSPER1, LOC100130612, ENSG00000219682, PUS3, IST1, ENSG00000242147, ENSG00000267764, FZD1, HOMER3, AKAP8,
ARRDC3-AS1, EBLN3P, RPL23AP79, SLC36A1, TEAD1, YJU2, METTL18, LINC01547, SHOC1, ARHGEF39, DPH5, BST2, AC010761.6, MYNN, IARS2, KIF2A, LEF1-AS1, SLC25A32, DZANK1, RNFT2, GPX1, PRMT5, LETM2, MYEOV, MSANTD2,
DGAT2, DNAJC11, CASP1, MTDH, DDX39B-AS1, ERN1, SNORA50C, CCNG1, FSAF1, MAPK8IP3, PRCP, VPS28, RAD51C, UBE2O, NDUFV2, ANKRD11-AS2, LINC01559, IER3, RBM15B, RPL14, CMTM7, NECTIN3, SNHG11, DDX19A, MIR4477A,
ACYP2, TNFAIP3, PPP6R3, SRGAP1, NAMPT, DUSP11, HNRNPA2B1, CEP295, FTH1, MTERF1, RN7SL525P, ENSG00000272410, FAM120B, NDUFS1, NAT9, GTPBP2, FBXO22, ENSG00000228839, ZSWIM9, CIPC, LOC101928796, TOPORS, ANKRD24, FBXO31, FKTN,
C1QBP, ANKRD18B, H2AZ1, ENSG00000249898, INTS7, RNU6-1160P, FAM120AOS, MEIS1, ENSG00000260000, ENSG00000254699, CENATAC, HDAC2, YIPF1, ARFGEF2, ENSG00000279789, IPO5, METTL23, HSP90AA1, ENSG00000273269, CHEK2, PKD1L2, LOC107984643, TRIP10, VKORC1, VRK3,
HRCT1, MLKL, EPC1, RAPGEF6, APP, ANP32B, LINC02280, ZNF35, AC008764.6, TRUB1, FAM86B3P, AC073508.3, ENSG00000256742, AL355297.3, PTAR1, CREBRF, LURAP1L-AS1, ACTMAP, CCBE1, CSTF1, WDR45B, EVI2A, TMEM185B, TMEM69, MIR3143,
CDC37, ARHGEF17, HECW2, ARHGAP45, TLE1, RNA5SP283, TDP1, SCAT8, ARID4B, MGAT5B, MARCHF8, GOT1, PLAT, AMOTL2, SMARCA2, TRIM26, PARGP1, ZGPAT, MFSD11, NME7, DDX50, Metazoa_SRP, MYO10, TMEM144, ENSG00000186301,
KGD4, LBH, MYO5A, ATP5MGP3, BAALC, CAVIN3, BMP4, KIF20B, UBXN2A, ENSG00000233275, TXNDC15, MEF2C, SNRK, GEM, TMEM41B, RAVER1, NR1H3, ACTN4, ENSG00000227702, SUGT1, MRPS10, BMF, TM9SF2, PTCD1, RETREG2,
MIR4503, CIDECP1, SFTA1P, KPNA7, MIR3973, FLCN, MIR4453HG, DEAF1, MAST4, ENSG00000251537, AL034376.2, LOC124904890, ENSG00000264057, HDAC11, BFAR, NUMBL, FUT1, ENSG00000169084, SPG11, TERC, BLOC1S3, RPL32, RPL31, CLCN3, ZNF517,
RRP8, DFFA, GALK2, ENSG00000254929, CUL3, SEMA3B, RBM48, ENSG00000236056, RPL3, CST2, MIR4258, ENSG00000233871, RDH10-AS1, LINC03235, ENSG00000273812, MARCHF4, TRIM52, ENSG00000261553, ELP5, PPP3CC, ENSG00000280302, EXOC5, ANKRD34A, PPP1R21, APCDD1L,
ZCCHC24, ENSG00000266969, POLR1HASP, ILF3, ENSG00000278324, MRPS22, AP001437.1, TMEM39A, MED24, FZD2, SNORD46, NABP1, MRPL55, HEXIM2, C1RL-AS1, SHC3, WDR74, ZNF79, NMRAL1, CTNNA1, LINC02288, SCARNA16, NBPF19, SGPP1, ME3,
LIG1, ABCA10, ANKS6, XIRP2, OBI1, LINC02453, ENSG00000258446, SIL1, SMAD2, AL592071.1, DSTYK, AC062015.1, ENSG00000159216, RAB14, EIF2AK3-DT, CA13, ANGEL2, MCCC1, FADS1, PNISR, PDRG1, PPP4R3B-DT, ARL2, PIM1, CEBPB-AS1,
EIF3F, IL4I1, MBOAT1, MDP1, DNAI4, PBX2, SPRYD4, TAF8, GLUD1P3, SLF2, KCNIP3, BTF3, ILK, TAF4, SLC39A3, DYNLRB2, ENSG00000238266, MIR130AHG, RAB7A, TMEM79, KRT18, NDUFV1-DT, HESX1, SUSD4, PIGU,
LOC100652758, NUP58, USP39, EXOC4, SDHA, DTL, CREB3L4, CBX4, GLRX3, NDOR1, SNRNP35, ATP5MJ, HM13, ZNF579, SLC16A3, CKS1B, TMEM245, C3orf80, DUS2, LINC00680, RNF38, ZNF221, PCCB, TNK2, HIF1A-AS3,
RPL17, PDE4A, CHEK1, MED13L, PRR16, SLCO4A1-AS1, ENSG00000272205, NUDT5, ZNF350, CCDC149, CUTA, ZG16B, LSM4, MARCHF2, AC005696.1, LIG4, KCNIP2, ATP8B1-AS1, DIS3L, CUL9, MORF4L1, PHKB, MTMR3, CDK5RAP3, MCC,
PRRG2, SMDT1, SH3GL1, AC023509.3, NRP1, SMNDC1, AC112220.2, DYNLL1, CNOT3, PXK, COASY, IKBKG, TMEM184B-AS1, DIDO1, SAMD14, ZNF700, CYC1, AARS1, ZNF767P, LASP1, SYT8, RPS6, RN7SL181P, ENSG00000283201, ENSG00000225914,
OSBPL5, RNU4ATAC, AC026202.2, ZNF512, LIPT2-AS1, C1orf74, ENSG00000235501, SAP30-DT, RPL35, CDC42EP3, ZNF839, DSCC1, AP3S1, EOGT, ZNF251, NKIRAS2, SPINK4, ENSG00000259641, NRDC, ENSG00000237945, RFXANK, RHOBTB3, SEC23IP, LAMB2, DDX39B,
ZNF649, MAPK14, GPHRA, AL360012.1, SELENOH, CDC42SE1, YWHAE, CYREN, TRMT13, INPP5A, MRPL47, S100A11, POLE2, RNU6-2, S1PR1, CSNK1A1, SNHG8, ATXN10, ZNF8-DT, ENSG00000226864, LIN54, CTCF, COMMD2, C19orf33, AC104389.2,
KIF13A, PIGH, HSF2, EPHX2, FAM222A, TPST2, SMIM15, VPS11, SYT11, NANOS3, MZF1, ENSG00000230731, TMED5, BDNF, ENSG00000275198, EIF4E, RPL41, RPL26L1, ENSG00000253720, TMF1, AC117383.1, ENSG00000258017, AC004771.4, RNU6-863P, PTPN2,
ENSG00000257221, C4BPB, ENSG00000245059, ATE1, AC004869.2, PTEN, DNMBP, TFAM, HHAT, AHSA2P, SCAF8, SAV1, KIF18B, PIRAT1, SHOC2, SNRNP27, EPSTI1, SNX8, C4orf51, RPL5, SGMS1, MRGBP, CLIC1, AL392046.1, TAP1,
LIPT1, LOC124905134, MARK4, NTRAS, RN7SL832P, ENSG00000232504, PTCD2, NR1D2, ESAM-AS1, CXCL12, LOC124902453, KLF3, HNRNPU, ENC1, TPX2, MIR5700, ENAH, LRBA, OCEL1, ZNF335, KNTC1, RPS18P3, SIRAL1, MIER1, UPP1,
FAM107B, HNRNPK, POLD3, AP2B1, ENSG00000233117, LDAH, PRNP, GNE, RGS3, CNPPD1, TSTD3, ITCH, UBQLN1, COA4, PAAF1, STX18-AS1, MT-ND1, GJB2, DRC8, WASHC3, ARID1A, INO80B-WBP1, PHAX, CTDNEP1, AL158211.3,
BRF1, WASL, ZNF143, C16orf46-AS1, ATL1, ENSG00000242242, NAPEPLD, MRPL2, SUN3, NDUFAB1, RNF7, LINC03146, LINC02742, AL359710.1, OTUD1, NKILA, GOLGA1, HELQ, FCGR2A, ABCG2, TAMM41, ENSG00000223725, MAP4K3-DT, ATG16L2, ACSF3,
BYSL, NACC1, ENSG00000248288, ADGRG1, RNU4-41P, AP001442.1, PSMD3, IGFBP7, NAPG, AKIP1, RAB4A-AS1, CENPA, CCNJ, BMS1P1, PARN, U2AF2, AL161640.1, ACSL5, AC016738.1, PFAS, CPLANE1, AL365356.4, AC092143.2, ENSG00000176933, PABPC4,
PLAU, ASH2L, ENSG00000158169, LOC100419318, SDK1, TRAPPC6B, TPRKB, SLFN12, NEURL2, ENSG00000279212, ENSG00000203706, SOCS2-AS1, WFDC3, INTS1, EXD3, ENSG00000257488, DIAPH1-AS1, EIF4H, NUDT6, MRPS31P5, ERRFI1, RHOT2, OXA1L, KIAA1217, ACADM,
GOT1-DT, ENSG00000269590, CEP192, AL158151.3, ENSG00000156273, TRA2A, ELOVL6, ENSG00000260729, LRIG1, ENSG00000280987, EIF3G, ATPAF2, CUL4A, ZNF462, ENSG00000254732, KRT19, CTNNBL1, PRRC2B, JUNB, PAK1IP1, LOC124903031, ADGRV1, ZNF844, AC090527.3, NFKBIL1,
CCDC169, STX16-NPEPL1, GPC6, NREP, LINC01978, RHBDD1, ENSG00000279430, SS18L1, BMS1P4-AGAP5, SLC48A1, HIPK3, YWHAZ, NR1H2, TRMT61B, WNK4, ENSG00000230695, REXO4, CHD1, COX17, RMND5A, RDX, ENSG00000258989, IRS2, F2RL1, LINC02777,
ZNF18, ENSG00000267519, ENSG00000230400, DNAAF19, CCDC18, LINC01929, IL6ST-DT, SBF2-AS1, SUMF2, ENSG00000272721, MRPL44, H2BC5, RIN2, CFLAR-AS1, TOMM7, SERTAD2, POLD4, TRIM25, TAF1D, NPRL3, ENSG00000237126, ECSIT, ENSG00000228393, NDUFS4, ACBD4,
SOX9, MOB3A, FAM174A, ZNF165, CDC27, LINC00513, BPHL, YLPM1, KLC1, ENSG00000255292, ENSG00000250362, QNG1, OXA1L-DT, DEDD, ENSG00000224505, UQCC1, ZDHHC5, PKP4-AS1, C5orf46, GSTK1, MIR219A1, AC073283.2, CHST11, ZNF217, TAF1B,
AC100791.1, ADAMTS12, TFEB, NDUFAF5, CEP112, WDR31, SCIRT, TAF1C, AC027031.2, ZNF425, PITX1, MCL1, MRPL30, TDRKH, IL12A-AS1, MIR191, CTDSP1, AP3S2, TRAJ7, TOPBP1, AC020891.1, GPANK1, ENSG00000229931, GADD45GIP1, MTX3,
PRKACB, EIF5B, ZC3H12C, NEK7, ZNF23, ENSG00000267001, QRICH1, PPARD, ZNF549, STT3B, ANAPC16, LMBRD1, ADAP2, NSFL1C, NANS, ZNF391, LINC01270, SYT1, ADIPOR2, CFLAR, MYL12-AS1, LIMCH1, DDX19B, EIF4G3, HSPA14,
MICB, ULBP2, FOXRED2, ZNF460, IFI16, RWDD2B, COPS8-DT, SNRPB2, NOC3L, SGK3, RIC8A, ENSG00000272195, ENSG00000272525, TLCD1, AP001363.2, KLHL4, PLXNA2, ANKRD10, GAN, AGO2, SNORD1C, CEP126, ZMIZ1-AS1, GFPT2, VTRNA1-1,
KCTD11, DHRS3, BCL9L, LRRC59, ENSG00000250771, PCMT1, NBPF14, SDHAF3, ANKRD50, AC090409.1, SLC4A2, GALNT10, ENSG00000259265, THADA, ENSG00000197912, PPP4R3B, ENSG00000257896, GNG5, AP000864.1, CD55, PPP1CC, LINC02192, NBPF25P, ASCC3, CAPS2,
KCTD10, MIR762HG, ENSG00000244480, ZNF250, CD59, AL138762.1, MUS81, SNORD26, RAD9A, CHD2, GPR39, PGM2L1, LOC124906209, TOR4A, SPRYD7, VDAC2, EIF2AK1, ENSG00000279901, DDX25, ATG12, EHD4, AC243585.2, SMYD4, ZNF528-AS1, ZNF608,
ZBTB38, CACYBP, KRT7-AS, ARL8B, MAPRE2, SPRY4, CREB1, DDAH1, ENSG00000276302, SRSF3, FOXN3, HUWE1, AMN1, CAMK2B, PHYHIP, EIF2B5, RNF25, WNT2B, PSMB6, MIR4515, NDUFC2, RAB3GAP2, ENSG00000174840, MTHFD1L, SNHG4,
MRFAP1L1, ZNF48, GNPTG, AL033381.2, USP47, WDR6, ENSG00000275294, MAP2K7, APBB2, GTF2F1, RBM39, LINC01116, NUP42, ENSG00000249427, S1PR5, LPAR1, LOC646012, SNX29, CAPN2, ZNF8-ERVK3-1, SLC71A2, LINC-PINT, MRPL52, LUCAT1, RPL7P30,
AFF4, AC005921.2, SNX30-DT, FRMD3, SCN5A, UBE2S, MRPL34, CD83, ENSG00000264920, LINC03033, AC098850.2, FAAP20, TASOR2, DHTKD1, RPS6KC1, TSC22D2, CD2AP, TNIP1, COX16, SLC38A1, MTMR2, TOMM34, ENSG00000265257, HROB, ENSG00000254554,
ENSG00000227177, EIF4A1, MAFA, LSM11, LOC613206, NECAP1, ENSG00000263709, AANAT, SEH1L, SLC38A12, THEM4, ATF2, GBE1, PPM1A, CDK2AP1, MIR615, MTRFR, DGKD, CLDN2, PKN2, AP003059.2, TPM3, MTHFSD, SRRM2, LHFPL5,
LACTB2, ALKBH5, RCOR3, ICAM1, TNRC6A, FASTK, MAGEF1, NPAS1, DARS2, HNRNPF, ST3GAL1, NR2F6, FLJ30679, ARMC1, KBTBD4, ENSG00000233825, AC118553.1, FANCD2, ENSG00000219993, SMG7, TK2, EIF3J, ARRDC2, GOLGA4, VPS37B,
SUDS3, ENSG00000236318, TOP1MT, XBP1, IKBKB-DT, WDR81, PGAM1, ENSG00000261067, ADAMTS15, C2orf78, SPATS2, TNPO2, ENSG00000232065, SRSF7, XXYLT1, RPL21P117, ATP5MC2, MET, TGIF1, TRIR, SH3BP4, SFXN5, SLC38A2, TFF2, P3H2,
KRTAP4-6, VPS72, ENSG00000204860, SLMAP, ARPP19, TDRKH-AS1, TMPO-AS1, ENSG00000254780, GPT2, DDX6, ARL14EPL, LETMD1, LOC101928924, WDR1, EIF2AK4, LOC101927018, PRC1, THBS3-AS1, RAB34, HIPK1-AS1, RPS8, SERBP1, RN7SL346P, RNA5S12, SAR1B,
C12orf76, TRAF3IP2, AC009126.1, FHL3, BRWD1, ZNF181, WDR11, RPIA, MITD1, LINC00484, SLC35F6, CCDC12, TM4SF18, ZNF212, DGAT1, TEX41, ENSG00000258704, MLXIP, UBE2R2, AK4, CAV1, PIWIL4-AS1, ATG16L1, LINGO1, ENSG00000267322,
AL162171.1, ZEB1-AS1, ZNF514, ZNF880, BMI1, KPNB1-DT, GPBP1L1, NTPCR, ADTRP, UQCRC1, MROH8, NCOA3, NXF1, SNRPA, TSNARE1, THUMPD3-AS1, NAA16, AC110769.2, RAE1, ZFYVE9, ENSG00000279320, RBM12B, TIMM23, FEM1B, PHIP,
NSUN4, LINC00460, SMAD3-AS1, RRS1-DT, ENSG00000250264, CISH, VASP, TAF1A, ZNF581, ALG5, TXK, CAPNS1, AC007950.2, ENO3, C16orf95-DT, DCUN1D5, GPX8, CCDC127, FKBP3, GLMP, MAP3K7CL, HIVEP1, SPACA9, LOC105379109, HUS1,
TIGD7, FTL, ANXA11, TMCC3, PLAUR, KMT2A, PSPH, CUL7, NFYA, FOXJ3, ATF7-NPFF, RGS4, IL6ST, SMARCAD1-DT, VPS33A, TM7SF3, HCP5, SLC35A3, TPST1, NEU1, MRPS23, ERGIC3, SF3B5, TCEA3, ADRA1B,
ENSG00000237601, SNRPB, PFDN5, NES, CD164, APOL3, JARID2, CASP4, FBXL3, XDH, ANAPC15, H2BC21, TRPV2, RBM6, NUCKS1, HPS1, ALDH1A2, NFE2L2, HSPA9, ENSG00000223745, PON2, NSL1, TOP6BL, TRMT2A, SH3YL1,
ENSG00000223768, GGCX, TCF4, SUGT1P1, RPL27A, SWT1, NFE4, ZNF143-AS1, SHKBP1, AC002470.1, SCRN2, C3AR1, ACP6, XPA, ENSG00000246889, SNORD95, DR1, AL359878.1, TCAIM, TRIM5, AC068675.1, ADGRL1-AS1, PANX1, METTL3, PPP1CB,
AVPI1, RNF19B, CMAHP, ENSG00000228293, PSMB4, DHX8, LINC02343, SRI, GLRX, H2BC18, ENSG00000233937, SCAMP3, EIF4A2, SNHG15, CSNK1E, C17orf75, ATAD2B, C6orf132, POLR3GL, GSTM4, ENSG00000227634, PIP5K1A, TKT, GLI4, RPL14P3,
CCNL1, MRPS31, ENSG00000186448, FBXW7, RSPH3, NPM1, SRSF11, ZZEF1, USP22, ENSG00000256155, CDC42EP2, SLC4A7, NUAK1, PIH1D2, TMSB10, STOX1, TMEM59, KEAP1, ENSG00000259380, RTN4, FAM120C, AP3B1, RN7SKP193, ERH, ENSG00000249572,
LRATD2, SNORD43, EXOC2, RPL38, UCHL5, RNF214, ZNF331, RXFP1, RGS20, WDR83OS, COPS8, RN7SKP241, MDM2, GSTO1, RACK1, RERE, PLD3, GMDS, FUZ, UNC45A, SART1, AFF1, LOC101929494, AC087388.1, ENSG00000226803,
RPSAP31, C17orf100, HARS2, PRDX1, EIF3H, ATPSCKMT, SLC39A7, AC013451.2, ANXA2, METTL13, TBX3, TUBB3, EHD2, ANAPC2, ZFAND3, CHMP4B, EYA3, AC254633.1, IRF9, LSM14A, COMMD9, CWC25, ITPR3, ATG4B, POU2F1,
SOD2, ENSG00000226570, GTF3C4, KDM4D, EEF1A1P23, PLAAT3, DENND6A-DT, FAM174B, CP, GCFC2, H1-0, PRDM10, DDX42, GIPC2, ENSG00000261485, CBFA2T2, RCAN1, LINC01179, DGCR8, AC009093.4, KANSL1-AS1, ARMH3, LBHD1, SCOC, ENSG00000253330,
SLC38A10, RPL21, METTL25, POLR3F, C10orf67, EVI5, CCDC15, ADAM15, CAMK2N1, HCG20, SELENOK, H2BC11, SNRNP200, ZC3H4, AP000769.2, SSR2, ASB1, ENSG00000175170, AL034428.1, LNCATV, MAGI1, SH2B1, RFX1, PTPN23-DT, ABCB9,
MIR3681HG, FMN1, ZNF432, PCYT1A, RHOQ, PPP1R37, DNAAF3, BLOC1S5-TXNDC5, MIPOL1, ENSG00000224579, CDK5, BISPR, CYBC1, PEX12, GCNT2, ENSG00000279491, METAP2, AL450468.2, COX7C, BLZF1, PANK3, SMAGP, SNORD15A, RALGPS1, ZNF865,
ITGA3, MAZ, IGFBP6, ANXA2R, UBALD2, RMND1, GHITM, ANXA1, ENSG00000230021, ENSG00000273345, TMEM242, WIZ, PPIP5K2, MTR, NGLY1, LOC124902629, TMED2, LINC01275, LOC122526780, CAV2-DT, ENSG00000170919, UBL7-DT, TXNRD1, BCAR1, RRAGC-DT,
THAP5, CD101-AS1, DENND3, ENSG00000203709, ABHD5, APCDD1L-DT, ENSG00000223653, MANSC1, WSB2, EIF2AK3, ENSG00000267737, EIF1AD, AC137579.1, PLK2, AC068234.3, ZNF805, RPS29, BRI3BP, RPL17-C18orf32, FUCA1, DRAP1, TRPT1, ING1, POLDIP2, RAB2B,
RND3, C5orf15, ZPR1, ARHGAP24, SMAD6, GSDMD, SF3A3, GANC, GPKOW, C4orf36, DGKE, NEDD8, VIM-AS1, RPL29, R3HDM2-DT, AC092807.2, EPB41L4A, GET4, CDC42EP1, ENSG00000267375, ASB2, AC100778.3, EPM2AIP1, LINC03014, PITX1-AS1,
ENSG00000228420, STC2, ZNF284, HBEGF, SRC, AAAS, EDRF1-DT, CFAP36, TIMMDC1, DUSP10, CIMIP6, PLA2G6, DPP8, AC113418.1, Z82244.2, LINC02846, DBT, AP1G1, FJX1, C8orf58, STMND1, CTSC, EPS8, ANKRD40, ENSG00000260498,
ADCY9, MIR4522, ABHD13, RASA1, ZNF236, AC009486.1, NDUFB5, GNRHR2, KBTBD7, ATP6V1E2, RBM8A, DNAJC2, TIA1, ALDH3A2, ENSG00000278144, PIGG, RMRP, CHD9, SP6, RPL10, NPIPB2, PARP2, KBTBD3, NDUFV1, EGFLAM-AS5,
LRRC2-AS1, ZNF460-AS1, PRDM5, DRAM1, RNF145, LINC01089, EYS, AL138885.2, ENSG00000228782, OR10J6P, LINC01485, NISCH, TRAPPC4, KPNB1, CAPZA1, LNCMB2, AL390066.1, ENSG00000253227, TRIB1, TPT1, MANBAL, KHNYN, SSBP1, ZNF76, AP005264.1,
ENSG00000233396, CD320, LDHA, OXSR1, NIBAN2, UTP25, IDH3B, HMGA2, SMG7-AS1, ZFAND2A, AC015795.1, MTLN, LOC102723834, RECQL5, LRRC58, PRKN, RSRC2, SMC3, AC084082.1, TACC2, RMDN1, GRWD1, LMNB1-DT, PCNX4, EP400,
LINC02709, AC001226.1, LINC02577, CGRRF1, MGST2, RBM28, ZNF33B, MKLN1, PAN3, PPCDC, ENSG00000275559, ENSG00000235420, ENSG00000167774, MAGOH-DT, PHF23, LINC02541, NFIL3, SPINT2, LINC03100, DNAJC7, RNU6-1106P, MAT2B, ENSG00000277981, CLEC2D, MTCL1,
PHB2, ZNF341-AS1, NPAS2, AL139035.1, ARHGEF2, TACO1, PHF11, NFKBIZ, ZBTB7A, GFI1, ZNF593, RPS7, H4C8, F3, ZC3H11A, DAW1, GNAI3, ENSG00000283563, SASS6, PRKCE, SPTLC1, SLC24A1, DDX46, FGD6, HERC3,
CSF3, MIR3165, GEMIN7, HPCAL1, ANO8, FAUP4, MAPK13, SNORA24, ZNF22-AS1, CFAP68, MAMSTR, ATP2B1, LAMC1, IZUMO4, RIOK2, MGAT4B, MYO1B, PDCD11, ADM, MTIF3, RPS16, TMEM222, C6orf89, AC093512.1, FITM2,
RNA5SP531, LIMS2, LINC01629, DDX1, RANBP2, SIRT5, HNRNPH1, IL6, ABL1, ETHE1, RAD52, ZC2HC1C, SH2D6, AP5M1, SLC25A16, MEN1, ZZZ3, SH2D5, AL033381.1, TCEANC, KRT15, CCDC88B, UBN1, ITGB1-DT, LINC02243,
SERGEF, RNVU1-6, KYAT1, UBL7, SWSAP1, CALM2, BX284668.6, AC092171.4, ACTN1, C10orf90, LNC-LBCS, PTPRS, AC005154.4, OARD1, LINC02026, SRSF8, RPUSD4, WDPCP, LITATS1, RPS13, FERMT2, AL627171.1, CASC3, RND2, AC245052.1,
ENSG00000279407, VAMP8, SLX9, DDAH2, PISD, LDLR, ENSG00000196605, MIR3189, MIR22HG, HOMER2, RAB6A, CSNK2A1, TRIM28, TMEM208, ENSG00000224415, ZNF770, SRD5A3, ENSG00000224988, NPTN, ATF3, LINC01778, PTP4A3, SP140, TMEM74, LINC01117,
CBR1, AC022509.4, PPP1R8, CYP2U1, ENSG00000272662, GOT2, CACNA2D4, ENSG00000244167, NIP7, CCDC169-SOHLH2, SAP30BP, SNORD84, PARP9, ENSG00000111780, USP4, ENSG00000257155, AP3M1, STN1, CUEDC1, ENSG00000259347, CTSA, DKK1, AC093904.1, NDC80, ALG3,
CSGALNACT2, INTS2, RNF130, UBE2E1, VLDLR-AS1, BRIX1, RAMAC, ARHGEF1, FADS2, CANT1, OSER1, MPHOSPH10, SIN3B, SSU72-AS1, ZNF687, ATP6V0E2, TXNRD1-AS1, DHX15, CAMSAP2, MIR4458HG, MIRLET7I, DDI2, YWHAQ, ENSG00000279476, ARNT2
